Factor: Arnt2 (aryl hydrocarbon receptor nuclear translocator 2)
Organism: Rattus norvegicus
Source: ChIP-Atlas target genes
Method: ChIP-seq peaks within 1 kb of the transcription start site, averaged over public experiments; at most 1,000 genes are listed

Genes ranked by mean peak score (999):
Mtpap, Wdr45b, Fam162a, Mix23, Cdk11b, Nadk2, Sec63, Bsg, Casc3, Rad23b, Ube2q1, Rnmt, Mims1, Ciz1, Vapb, Zfp292, Idua, G2e3, Tmem39b, Rnf126, Ppp1r3c, Tlr12, Sirt6, Ankrd24, Eid1,
Pgam1, Ube2f, Sf3b1, Ruvbl2, Gys1, Tsga10, Opa3, Ell, Ccdc181, Nampt, Laptm4a, Fosb, B3galnt2, Tial1, Ptbp2, Ctsd, Alkbh5, Nsrp1, Derl1, Rab6a, Dnajc16, Arnt2, Pgk1, Slc25a18, Znhit1,
Plod3, Mrpl51, Hist2h2aa3, Grid1, Rnf2, Ddb2, Gbe1, Ldha, Dot1l, Ppp4r3a, Pgm1, Mrpl24, Rpl13a, Vps4b, Ikbip, Apaf1, E4f1, Usp28, Cuta, Bloc1s6, Tigd2, Gmppa, Gapdh, Ddx10, Xpc,
Lsm3, Hist1h2bg, Fads2, Tesk1, Trak1, Septin2, Hdlbp, Mtss1, Higd1a, Ggh, Cluh, Cbx8, Gtpbp4, Mrpl44, Asah1, Zfp870, Dipk1b, Alg14, Llgl1, Aldoa, Tas1r1, Denr, Clk2, Crot, Aph1b,
Rpl3, Slc35e1, Med16, Foxn3, Rabggtb, Pfkfb3, Adck5, Exosc9, Efemp2, Nelfa, Tpk1, Tle4, Dgkz, Ndufv2, Eif2b5, Ppargc1a, Bhlhe40, Tfap4, Cep20, Fbxo9, Tbcd, Ccnh, Wtap, Rsbn1, Smim3,
Ddit4, Hk1, Dnajc5, Bcl6b, Tmem250, P4ha1, Orai1, Pex11b, Sap18, Ptbp1, Lhfpl6, Lhx2, Tmed7, Eif1a, Ncan, Parvb, Atp2a2, Smg9, Fam168a, Tmem167b, Miso1, Dip2c, Inpp5k, Ghrh, Ankrd37,
Thoc6, Hcfc1r1, Uspl1, Mettl23, Jmjd6, Anxa5, Ube2n, Eif3d, Entpd4, Mphosph6, Fdx2, Parp1, Lonp1, Kdm3a, Srsf6, Atp6v1b2, Mapk6, Tlcd5, Aldoc, Hist1h2bo, Gnpnat1, Mtrfr, Mphosph9, Mt3, Sema4b,
Thumpd3, Arsl, Nsf, Gatm, Wscd1, Nrf1, Diaph1, Cxcl14, Spred1, Rabggta, Msmo1, Usp36, Exd1, Chp1, Eno1, Stk11, Zfp263, Naga, Cdipt, Dtwd2, Nup107, Ddhd2, Ing3, Nip7, Cog8,
Pcm1, Klf15, Trmt10a, Usp4, Rgs3, Slc25a32, Dcaf13, Lsm8, Sh3gl1, Vdac3, Narf, Lars2, Cdk13, Nabp1, Mea1, Klhdc3, Tfrc, Desi2, Rbm4b, Mtmr3, C2h4orf46, Etfdh, Klhl8, Gale, Stard4,
Fcho2, Pycr1, Cant1, Snx5, Mgme1, Jam2, Picalm, Gphn, Prpf4, Cdc26, Stag1, Hmox2, Gorasp2, Mypop, Dad1, Foxo3, Agbl5, Sart3, Iscu, Flt3lg, Cited2, Leng1, Mepce, Efcab11, Pipox,
Trdmt1, Tpm1, Wsb1, Bnip3, Tmem127, Ciao1, Cdkn3, Zfyve28, Ephb3, Sec11a, Trim65, Hikeshi, Rpl21, Arglu1, Tars2, Aldh7a1, Tp53, Nap1l1, Ddx50, Ehd4, Rpl22l1, Nt5dc1, Nudt2, Dnajb9, Wee1,
Vmac, Ndufa11, Spidr, Gne, Trim69, Cycs, Snx3, Map2k7, Ppp4r3b, Pdk1, Ciart, Dazap1, Sdhaf1, Hes1, Bbof1, Kcne5, Esrra, Itih3, Slc41a1, Yap1, Ndufv1, Ints6, Mtor, Cnot9, Ndufa2,
Ik, Flad1, Mideas, Usf2, Snapc4, Zfp503, Usp20, C3h9orf78, Lrrc42, Lamtor1, Ift25, Agfg2, Rbpj, Max, Lims1, Itgb1, Wrnip1, Klf11, Tmf1, Gabarapl2, Ccdc107, Mlc1, C10h17orf58, Vamp2, Pofut4,
Pum1, Phpt1, Arfgap2, Zbtb41, Zng1a, Mars1, Eif2d, Mxd4, Prps1l3, Xpot, Rell1, Pfkl, Ss18l1, Psma7, Ola1, Tomm20, Rac1, Mpp2, Atg4c, Hmces, Garem2, Eif3c, Lypla1, Spred2, Arf4,
Dus3l, Fntb, Pnkp, Oat, Atp6v1c1, Iba57, Txnl1, Npas1, Epb41l4a, C2cd2l, Ostc, Impdh2, Rnpc3, Mif, Mbd3, Cstf1, Rassf2, Cdadc1, Lysmd3, Trim37, Syt17, Pnp, Arrb1, Zfp24, Ubald1,
Safb, Safb2, Atrn, Crtac1, Rars2, Orc3, Nabp2, Tp53i13, Cinp, Clasrp, Stau1, Bkgd, Unc119b, Miga2, Gosr2, Nxf1, Shld2, Glud1, Fez1, Fastk, Gzf1, Rab8b, Rps24, Tex264, Uso1,
Srsf4, Pnrc1, Ehd3, Mtfp1, Dpm2, Nedd8, Gmpr2, Setd5, Kdm4b, Lsg1, Glg1, M6pr, Rexo4, Zbtb37, Vps26c, Por, Tusc3, Lrrc51, Dhodh, Wwc2, Hus1, Dohh, Dap, Cars1, Spcs3,
Foxred2, P2rx6, Nsdhl, Maml1, Atp13a2, Ccdc171, Camta1, Afg3l2, Chmp7, Ssr3, Smyd4, Ndufa5, Bcap29, Arf1, Kdelr2, Chst11, Polq, Mknk2, Vezt, Fgd6, Setd3, Dars1, Rgs2, Gpat4, Maco1,
Srsf1, Ero1a, Rab33b, Stoml1, Rps3a, Fbl, Tbkbp1, Hist1h2bq, Gm2a, Dpy19l1, Cherp, Zcchc7, Rap1a, Tln1, Creb3, Mrpl15, Ap5z1, Slc25a1, Slain2, Kifc1, Angel1, Snrpg, Rbm34, Hcfc2, Prdx1,
Ppp1r3e, Snx18, Wdpcp, Mdh1, Rcan1, Kifap3, Cox20, Dbnl, Eif1b, Elp6, Dusp23, Map3k13, Erc1, Aldh16a1, Nucb2, Lsm10, Zfat, Sf3a1, Tmem97, Smc6, Gen1, Ywhaz, Eed, Csgalnact2, Hgs,
Tbc1d14, Puf60, Klhdc1, Prpf4b, Bclaf1, Ndc1, Zswim4, Smyd5, Map4k5, Atl1, Ppp6c, Arf6, Slc22a12, Rheb, Ppif, Mmaa, Cfap298, Ppp1r8, P2rx4, Cln5, Tkfc, Ddb1, Cbx6, Mospd3, Ssr1,
Cybc1, Tsnax, Acer2, Stt3b, Ntrk2, Gtpbp1, Smad1, Nfxl1, Lrif1, Rtkn, Pdzd11, Ctnna2, Tmpo, Slc39a10, Cox5a, Usp8, Ift172, Cfap20, Map9, Necap1, Mt2, Sf3b5, Anapc4, Mrpl4, Elmod2,
Siah2, Chaf1b, Bcap31, Abcd1, Snupn, Ppp1r10, Oxsr1, Mrps18b, Ralb, Pgm2, Sall1, Arl6ip5, Slc2a4, Src, Srr, Smg6, Rps29, Mob3a, Eepd1, Rabl3, Krit1, Gtf2e1, Ggnbp2, Ankib1, Etv6,
Ppib, Eps15l1, Hdip1, Rasgrp3, Yipf3, Polr1c, Gdi2, Capza2, Snd1, RT1-CE4, Pyroxd2, Carm1, Armc9, Ncoa4, Htt, Slc1a3, Mbtps1, Nudt18, Slc35c2, Rpl27, Usp53, Smarca4, Gpr176, Nrxn3, Smarcd1,
Pip4p1, Hist1h2af, Grb10, Pik3r2, Pdik1l, Fam227b, Rhoj, Htra2, Aup1, Slc7a10, Serp1, Eif2a, Btg1, Akip1, Znhit6, Matr3, Zfp397, Zfp496, Eprs1, Stk25, Ccne1, Bms1, Ubxn4, Fubp1, Dnajb4,
Atf4, Abhd11, Iqch, Cox7a2l, Aagab, Rsl24d1, Pou2f1, Thop1, Slc2a1, Hm13, Uap1, Zfp36, Immt, Nqo1, Nus1, Sdccag8, Ddx41, Eci2, Unc13a, Prep, Ehd1, Emc3, Ilrun, Phaf1, Slc4a10,
Dgat1, Gpr107, Daxx, Acbd6, Aacs, Zbtb9, Zbtb40, Senp3, Lrrcc1, Tgds, Ska3, Mrpl57, Gnl3, Slc26a6, Tbc1d10a, Kdm2a, Gad2, Stt3a, Nsun6, Srp54a, 2700097O09Rikl, Sdf4, B3galt6, Ube2ql1, Nmt1,
Syf2, Jak2, Tmem17, Thoc1, Nfasc, Cad, Vdac1, Hnrnpd, Nopchap1, Arfip1, Wfdc11, Ubn2, Zdhhc16, Eif2s2, Nr1d1, Hat1, Rwdd3, Luc7l2, Timm10b, Arfip2, Sirpa, Mrpl34, Ggct, Abhd8, Ran,
Terf2, Ppp3r1, Usp3, Ccdc92, Wdfy2, Dusp3, Bax, P4hb, Odad1, Sar1a, Mrpl45, Hnrnpc, Cep295, Pygo2, Pum2, Khk, Eif2ak3, Coil, Dhx9, Ganab, Coxfa4, P4ha2, Yif1b, Zc3h13, Eif1ad,
Banf1, Abhd10, Hsp90b1, Taf1, Polr2e, Oaz1, H2az1, Dapk3, Blvrb, Igf1r, Lrriq3, Krr1, Fpgt, Cfap300, Papss1, Idh2, G3bp2, Fh, Mtmr6, Grsf1, Osbpl1a, Stx16, Ahcyl1, Cnot8, Cadm1,
Smad2, Klhl9, Tmie, Zic2, Zfp36l2, Cyp51, Nucks1, Yy1, Zswim7, Ttc19, Nbn, Adipor1, Aldh6a1, Rragc, Lipt1, Tecr, Coq7, Borcs5, Icmt, Riox2, Rfxank, Borcs8, Atp6ap1, Eno2, Csf2ra,
Crlf2, Wasl, Txndc11, Tada2a, Pnkd, Krcc1, Abhd17a, Iffo2, Aldh9a1, Vkorc1, Sfi1, Cep63, Anapc13, Vcl, Fitm2, Ddx20, Ago4, Wbp4, Mkln1, Fam43a, Rfx5, Fth1, Fcgrt, Ppm1l, Ndufb3,
Hycc2, Pole4, Rab11fip2, Mki67, Tef, Cnbp, Slc16a1, Ubtd1, Mms19, Myh14, Bin1, Aen, Tcta, Abcb6, Ddx49, Cope, Cltc, Luc7l3, Ywhag, Arrdc2, Vmp1, Ptrh2, Eloa, Nudt16l1, Metrnl,
Swi5, Golga2, Rab1a, Glo1, Arhgap12, Mdm2, Tex261, Klhdc10, Cnot1, Ptdss2, Pgbd5, Mrps23, Ptov1, Zbtb12, Nphp3, Suco, Rnf187, Gtpbp2, Irak1bp1, Birc6, Rhobtb1, Wdr44, Radil, C1d, Yif1a,
Erp29, Naca, Dpysl2, Rps6ka4, Rab7a, Lactb, Vta1, Dnmbp, Acvr1b, Bambi, Trmu, Pfas, Endog, Wwox, Mad2l1bp, Dgcr2, Ndufs5, Slc20a1, Akr1a1, Scaf11, Pcyt2, Rogdi, Sf3a3, Sdc2, Fstl5,
Xpnpep1, Mgll, Tbc1d12, Manf, Dpf1, Dusp6, Cyb5d2, Unc50, Tgfb2, Coa5, Cep85, Prkca, Gpi, Ccdc112, Tm2d1, Patj, Ddx23, Pa2g4, Cdc42, Hnrnpa1, Stxbp1, Papola, Ppme1, C2cd3, Sugt1,
LOC100360244, Nxn, Map2k3, Dcakd, Cbx3, Brcc3, Ddx39b, G0s2, Sema5b, Matcap1, Slc16a6, Erlin2, Apip, Dipk1a, Lrig2, Dclk1, Ppp3ca, Lamtor4, Arhgap29, Dnajb5, Zfp428, Map4, Bcar1, Senp8, Myo9a,
Mmadhc, Dcps, Leng8, Golga1, Drg1, Pabpc4, Gtpbp6, Ndufaf7, Dut, Cebpz, Sdhaf2, Il6r, Czib, Cpsf7, Sec14l1, Nfx1, Atp5f1d, Ergic3, Tbc1d20, Wdr1, Rab18, Fech, Pdk3, Exoc1, Dynll1,
Donson, Vps28, Zcchc2, Pdia3, Catsper2, Bmyc, Cdk2ap2, Snapc1, Eif3j, Trmt2a, Ranbp1, Nhlrc1, Adprs, Rps10, Exosc4, Actr1b, Ppara, Neurod1, Dnajb1, Sos2, Pxdc1, Entpd6, Pacs1, Acsbg1, Ythdf2,
Tbcel, Rpl22, Mcur1, Txndc12, Tk1, Naf1, Eif4a3, Ccdc117, Hipk3, Prelid3a, Hnrnpu, Hax1, Psmc4, Med26, Mbd1, Copg1, Acbd3, Vezf1, H2bc12, Pigv, Nab2, Eif4a1, Notch3, Haus4
